# PMC5856749 F5

Organism: Homo sapiens
Source: Enrichr library PFOCR Pathways 2023
Set type: genes read from a pathway figure of a published paper
Resource: https://pfocr.wikipathways.org/

Genes (14):
AOX1, ATF4, CLPP, ERP29, FTH1, FTL, FTL1-PS2, GPX2, JUN, PMF1, PPIB, PROX1, UBB, USP14

Study: PMC5856749
